Organism: Homo sapiens
Source: miEAA, miRPathDB GO Biological process mature

microRNAs (2):
- hsa-miR-505-5p
- hsa-miR-125a-5p

microRNA set: regulation of translation at synapse modulating synaptic transmission
